Organism: Homo sapiens
Source: Harmonizome dataset TargetScan Predicted Nonconserved microRNA Targets
Set type: microRNA
Association: target gene-microRNA associations predicted using nonconserved miRNA seed sequences
Measurement: association by computational motif search

Genes (456):
RAD54B, NUDT9, APP, ZMPSTE24, CNPPD1, RESP18, CCN1, PKHD1, IL33R, TTLL5, PHF3, DIS3, IGF1, TAF12, SEPHS2, TSSK4, L1TD1, SH2B3, NPHP3, PRMT5, ALKBH4, SMIM43, HPS3, BLVRB, OSBP,
KCNH5, DMAC1, MBD1, TICAM2, NUDT18, PCOLCE2, OSCP1, SAMD9, TEAD4, SHISA3, WDR4, LVRN, NEK7, KLHL22, HUNK, SLC25A23, FAM199X, SMC4, TMED7-TICAM2, GALNT17, FLT4, RPP25, TMEM69, PNPLA1, RAB11A,
SMIM5, RFFL, LGMN, MTR, ADRB2, SLC22A2, WDR89, LINC02874, AGTR1, HS6ST3, RLIM, ING5, KLF17, SMIM20, KMT5B, FAM90A1, HSPA12A, GABRA4, TNFSF4, CFAP300, PURB, ANAPC2, MUL1, SLC6A2, PHF19,
ELP3, NUP62CL, STOML3, ZC3H8, ARL4D, PSTPIP2, SP100, EARS2, NOAZFP, CES1, HMGCLL1, SNX1, IL6ST, HIP1R, ARAP1, BORCS5, MYEOV, KCNN3, SH3RF3, BBS4, PLCD3, TIMCC, TREML4, SLC43A3, AKT1,
ALPG, ENSA, LZTS2, SLC7A7, TXNL4A, PEX11A, GID4, MYO15A, ZNF580, PPIL1, AZGP1, BEGAIN, PHF8, BIK, RXRB, SPON1, HMGA1, RBFOX2, DCAF7, HSP90AA1, ABCA4, SPIRE2, GYS2, HSD17B3, KIF9,
STX3, TMEM70, APOL2, CLTB, COG3, ZBTB38, EP400, MFSD6, DIRAS2, GJB1, ITPA, SLC35G3, DZIP3, EIF4A1, DCTD, PLK4, ATOH8, SLC9A8, NKX2-4, HMGB1, TANGO2, SLC34A1, RPA1, TTYH2, SAMD13,
RASAL1, SLC6A16, TEDC1, PLEKHN1, GDF2, PHTF1, CMIP, KRT80, GRM2, ATP8B3, GPATCH4, CSF1R, TECPR2, DTNB, APOA5, SV2B, CHRNA2, ZER1, RHCG, EMC10, PLEKHM2, CCDC137, MPO, KCTD17, EDC3,
FOXC1, MTCL1, ZNF440, CDKN2D, PROC, FAM3D, FAM131C, LTB4R, ZKSCAN8, ADCY1, YBEY, CD300LG, TPM2, GHRHR, ELOVL1, CYB561, TRIM31, STX17, SLC7A5, TJP2, ICOS, TBXT, NOTCH1, LARS2, LSS,
SRP19, ZNF69, APOL1, POP1, ERC1, MITF, CDYL, TMEM94, AFDN, PLCL1, HCFC1, MICAL3, SERPINA10, DYRK1A, FEM1A, PPP1R3B, KLHL21, SMCR8, TRMT61A, ZNF460, PTCH2, MAN1C1, SPANXN2, BTRC, ZNF677,
RHOV, WNK1, TNS4, ARRDC1-AS1, ASB7, ARSA, PALD1, SPECC1L, CCDC14, TIPE3, CD109, ERGIC1, GNB2, GNB5, CDC50A, ST8SIA3, GJC3, GRIK3, NCAM1, AGTRAP, FERRY3, REXO1L1P, ZDHHC23, PHF2, C1QL4,
PSAPL1, PDX1, ORC3, NUP210, GAREM2, UBQLN4, NOC3L, FBXL9P, ENPP6, CSRP1, NEXN, CNNM4, SLC6A4, PCLO, ZKSCAN8P1, ROBO4, SMOC1, GABRP, DPH3, CCL3L3, CCL3L1, MRC2, SEMA3G, RAB40C, SLC39A11,
NLRC3, PFKM, CNGA2, SERINC2, CHERP, CCL3, RNF207, USP22, LZTS1, ZNF276, E2F6, TRPV3, CARD11, CCER1, TAP2, ANKRD40, IL21R, ZNRF3, IL16, NR2E3, RINL, GUCA2A, CDH4, PDE4C, RNF149,
CPLX2, CAPN12, TLE5, PDZRN4, PABPN1L, UPF1, AGFG2, AFF2, SLC25A11, H6PD, BNIP5, ZFYVE27, UBE4B, FASTKD2, HSPA5, AKAP8, EIF4H, KLF13, HOXC4, C1QTNF7, RHOBTB2, SCARA5, CGNL1, UCK2, KLHL29,
TNIP3, AMD1, NCOA1, ARL10, MSI2, EFHC1, NCK2, GDF9, SBF2, PCYT1B, GFER, TMC7, OS9, STAP1, SLC19A2, TCTN3, PAX5, PAX3, KIRREL2, SIDT2, CCSAP, MPZL2, RASGEF1A, HIP1, LOC100130451,
MARCHF8, KLHL14, FBXL22, TMEM201, SAP30BP, NIPAL4, MTHFSD, WNT7B, RPS23, SULF1, POLDIP2, POP4, RNF20, TNPO2, GAB4, SEMA4A, HOXB3, WWP1, SH2D1A, LILRA3, RNF44, THRAP3, SERPIND1, ZNF527, GCNT2,
CLEC14A, RPAIN, STX1A, CCDC86, TMEM225B, BFSP2, PHF20, PRRC2C, TRAPPC4, APOBEC2, GPX2, ZNF302, C10orf105, ADARB1, TSPAN16, SLC1A2, C6orf141, MGAT4A, PEA15, C2CD4C, MOSPD1, AGPS, GLYATL1, LHFPL2, KRT20,
BDP1, VPS39, FFAR4, RHOU, HIGD1A, TMEM71, MEX3B, GNG12, WIZ, SP4, SOX17, TATDN2, PLA2G4E, RNASEH2C, SNRPB2, PPARD, BTN3A1, CHRND, SELENON, NPRL3, TMPPE, CDX2, FZR1, PDLIM3, RBM47,
ADAMTS5, CSMD2, TEF, FBXO10, ACSS2, SETBP1, TENT5D, H2BC21, ASGR1, FUT8, AGRN, DCAF5, TNP1, HMGCS2, USP37, TSPAN10, PRR3, AP2A2, WDR7, KCNJ15, VMA12, INTS6, CNIH4, RGMA, LSMEM1,
NR4A3, ANTXR1, EPG5, CLN8, TAFA2, DNAJB12

Gene set: hsa-miR-4268
Link: http://www.targetscan.org/cgi-bin/targetscan/vert_70/targetscan.cgi?mirg=hsa-miR-4268
